Organism: Homo sapiens
Source: miEAA, MNDR precursor

microRNAs (526):
hsa-let-7a-1, hsa-let-7a-2, hsa-let-7a-3, hsa-let-7b, hsa-let-7c, hsa-let-7d, hsa-let-7e, hsa-let-7f-1, hsa-let-7f-2, hsa-let-7g, hsa-let-7i, hsa-mir-1-1, hsa-mir-1-2, hsa-mir-100, hsa-mir-101-1, hsa-mir-101-2, hsa-mir-103a-1, hsa-mir-103a-2, hsa-mir-103b-1, hsa-mir-103b-2, hsa-mir-105-1, hsa-mir-105-2, hsa-mir-106a, hsa-mir-106b, hsa-mir-107,
hsa-mir-10a, hsa-mir-10b, hsa-mir-1179, hsa-mir-1181, hsa-mir-1183, hsa-mir-1202, hsa-mir-1207, hsa-mir-122, hsa-mir-1224, hsa-mir-1227, hsa-mir-1228, hsa-mir-1229, hsa-mir-1231, hsa-mir-1233-1, hsa-mir-1233-2, hsa-mir-1234, hsa-mir-124-1, hsa-mir-124-2, hsa-mir-124-3, hsa-mir-1245a, hsa-mir-1245b, hsa-mir-1246, hsa-mir-1249, hsa-mir-1256, hsa-mir-1258,
hsa-mir-125a, hsa-mir-125b-1, hsa-mir-125b-2, hsa-mir-126, hsa-mir-1260a, hsa-mir-1266, hsa-mir-127, hsa-mir-1271, hsa-mir-1273c, hsa-mir-1275, hsa-mir-128-1, hsa-mir-128-2, hsa-mir-1285-1, hsa-mir-1285-2, hsa-mir-1286, hsa-mir-129-1, hsa-mir-129-2, hsa-mir-1290, hsa-mir-1293, hsa-mir-1296, hsa-mir-1297, hsa-mir-1299, hsa-mir-1301, hsa-mir-1302-1, hsa-mir-1302-2,
hsa-mir-1302-3, hsa-mir-1302-4, hsa-mir-1302-5, hsa-mir-1302-6, hsa-mir-1302-7, hsa-mir-1302-8, hsa-mir-1303, hsa-mir-1305, hsa-mir-130a, hsa-mir-130b, hsa-mir-132, hsa-mir-1322, hsa-mir-1323, hsa-mir-133a-1, hsa-mir-133a-2, hsa-mir-133b, hsa-mir-134, hsa-mir-135a-1, hsa-mir-135a-2, hsa-mir-135b, hsa-mir-136, hsa-mir-138-1, hsa-mir-138-2, hsa-mir-139, hsa-mir-140,
hsa-mir-141, hsa-mir-142, hsa-mir-143, hsa-mir-144, hsa-mir-145, hsa-mir-1469, hsa-mir-146a, hsa-mir-146b, hsa-mir-1471, hsa-mir-147a, hsa-mir-147b, hsa-mir-148a, hsa-mir-148b, hsa-mir-149, hsa-mir-150, hsa-mir-151a, hsa-mir-151b, hsa-mir-152, hsa-mir-153-1, hsa-mir-153-2, hsa-mir-154, hsa-mir-155, hsa-mir-15a, hsa-mir-15b, hsa-mir-16-1,
hsa-mir-16-2, hsa-mir-17, hsa-mir-181a-1, hsa-mir-181a-2, hsa-mir-181b-1, hsa-mir-181b-2, hsa-mir-181c, hsa-mir-181d, hsa-mir-182, hsa-mir-1827, hsa-mir-183, hsa-mir-185, hsa-mir-186, hsa-mir-187, hsa-mir-188, hsa-mir-18a, hsa-mir-18b, hsa-mir-1909, hsa-mir-190a, hsa-mir-190b, hsa-mir-191, hsa-mir-1915, hsa-mir-192, hsa-mir-193a, hsa-mir-193b,
hsa-mir-194-1, hsa-mir-194-2, hsa-mir-195, hsa-mir-196a-1, hsa-mir-196a-2, hsa-mir-196b, hsa-mir-197, hsa-mir-198, hsa-mir-199a-1, hsa-mir-199a-2, hsa-mir-199b, hsa-mir-19a, hsa-mir-19b-1, hsa-mir-19b-2, hsa-mir-200a, hsa-mir-200b, hsa-mir-200c, hsa-mir-202, hsa-mir-204, hsa-mir-205, hsa-mir-208a, hsa-mir-208b, hsa-mir-20a, hsa-mir-20b, hsa-mir-21,
hsa-mir-210, hsa-mir-211, hsa-mir-2110, hsa-mir-212, hsa-mir-214, hsa-mir-215, hsa-mir-216a, hsa-mir-216b, hsa-mir-217, hsa-mir-218-1, hsa-mir-218-2, hsa-mir-22, hsa-mir-221, hsa-mir-222, hsa-mir-223, hsa-mir-224, hsa-mir-2355, hsa-mir-23a, hsa-mir-23b, hsa-mir-24-1, hsa-mir-24-2, hsa-mir-25, hsa-mir-26a-1, hsa-mir-26a-2, hsa-mir-26b,
hsa-mir-27a, hsa-mir-27b, hsa-mir-28, hsa-mir-2861, hsa-mir-296, hsa-mir-297, hsa-mir-298, hsa-mir-299, hsa-mir-29a, hsa-mir-29b-1, hsa-mir-29b-2, hsa-mir-29c, hsa-mir-300, hsa-mir-301a, hsa-mir-301b, hsa-mir-302a, hsa-mir-302b, hsa-mir-302c, hsa-mir-302d, hsa-mir-302e, hsa-mir-302f, hsa-mir-30a, hsa-mir-30b, hsa-mir-30c-1, hsa-mir-30c-2,
hsa-mir-30d, hsa-mir-30e, hsa-mir-31, hsa-mir-3130-1, hsa-mir-3130-2, hsa-mir-3148, hsa-mir-3151, hsa-mir-3163, hsa-mir-3179-1, hsa-mir-3179-2, hsa-mir-3179-3, hsa-mir-3186, hsa-mir-3196, hsa-mir-32, hsa-mir-320a, hsa-mir-320b-1, hsa-mir-320b-2, hsa-mir-320c-1, hsa-mir-320c-2, hsa-mir-320d-1, hsa-mir-320d-2, hsa-mir-320e, hsa-mir-323a, hsa-mir-323b, hsa-mir-324,
hsa-mir-325, hsa-mir-326, hsa-mir-328, hsa-mir-329-1, hsa-mir-329-2, hsa-mir-330, hsa-mir-331, hsa-mir-335, hsa-mir-337, hsa-mir-338, hsa-mir-339, hsa-mir-33a, hsa-mir-33b, hsa-mir-340, hsa-mir-342, hsa-mir-345, hsa-mir-346, hsa-mir-34a, hsa-mir-34b, hsa-mir-34c, hsa-mir-361, hsa-mir-362, hsa-mir-363, hsa-mir-365a, hsa-mir-365b,
hsa-mir-367, hsa-mir-369, hsa-mir-370, hsa-mir-371a, hsa-mir-372, hsa-mir-373, hsa-mir-374a, hsa-mir-374b, hsa-mir-375, hsa-mir-376a-1, hsa-mir-376a-2, hsa-mir-376b, hsa-mir-376c, hsa-mir-377, hsa-mir-378a, hsa-mir-378b, hsa-mir-378c, hsa-mir-378d-1, hsa-mir-378d-2, hsa-mir-378e, hsa-mir-378f, hsa-mir-378g, hsa-mir-378h, hsa-mir-378i, hsa-mir-379,
hsa-mir-381, hsa-mir-382, hsa-mir-383, hsa-mir-384, hsa-mir-3940, hsa-mir-409, hsa-mir-410, hsa-mir-411, hsa-mir-421, hsa-mir-422a, hsa-mir-423, hsa-mir-424, hsa-mir-425, hsa-mir-4257, hsa-mir-429, hsa-mir-4306, hsa-mir-431, hsa-mir-432, hsa-mir-433, hsa-mir-448, hsa-mir-449a, hsa-mir-449b, hsa-mir-449c, hsa-mir-450a-1, hsa-mir-450a-2,
hsa-mir-450b, hsa-mir-451a, hsa-mir-451b, hsa-mir-452, hsa-mir-454, hsa-mir-455, hsa-mir-483, hsa-mir-484, hsa-mir-485, hsa-mir-487a, hsa-mir-487b, hsa-mir-488, hsa-mir-489, hsa-mir-490, hsa-mir-491, hsa-mir-492, hsa-mir-493, hsa-mir-494, hsa-mir-495, hsa-mir-497, hsa-mir-498, hsa-mir-499a, hsa-mir-499b, hsa-mir-500a, hsa-mir-500b,
hsa-mir-501, hsa-mir-502, hsa-mir-503, hsa-mir-504, hsa-mir-505, hsa-mir-506, hsa-mir-507, hsa-mir-508, hsa-mir-509-1, hsa-mir-509-2, hsa-mir-509-3, hsa-mir-510, hsa-mir-512-1, hsa-mir-512-2, hsa-mir-513a-1, hsa-mir-513a-2, hsa-mir-513b, hsa-mir-513c, hsa-mir-514a-1, hsa-mir-514a-2, hsa-mir-514a-3, hsa-mir-515-1, hsa-mir-515-2, hsa-mir-516a-1, hsa-mir-516a-2,
hsa-mir-516b-1, hsa-mir-516b-2, hsa-mir-517a, hsa-mir-517c, hsa-mir-518a-1, hsa-mir-518a-2, hsa-mir-518b, hsa-mir-518c, hsa-mir-518e, hsa-mir-518f, hsa-mir-519a-1, hsa-mir-519a-2, hsa-mir-519b, hsa-mir-519c, hsa-mir-519d, hsa-mir-519e, hsa-mir-520a, hsa-mir-520b, hsa-mir-520c, hsa-mir-520d, hsa-mir-520e, hsa-mir-520f, hsa-mir-520g, hsa-mir-520h, hsa-mir-521-1,
hsa-mir-521-2, hsa-mir-522, hsa-mir-523, hsa-mir-524, hsa-mir-525, hsa-mir-526a-1, hsa-mir-526a-2, hsa-mir-526b, hsa-mir-527, hsa-mir-532, hsa-mir-539, hsa-mir-542, hsa-mir-544a, hsa-mir-544b, hsa-mir-548a-1, hsa-mir-548a-2, hsa-mir-548a-3, hsa-mir-548b, hsa-mir-548c, hsa-mir-548d-1, hsa-mir-548d-2, hsa-mir-550a-1, hsa-mir-550a-2, hsa-mir-550a-3, hsa-mir-550b-1,
hsa-mir-550b-2, hsa-mir-551a, hsa-mir-552, hsa-mir-557, hsa-mir-561, hsa-mir-564, hsa-mir-567, hsa-mir-569, hsa-mir-570, hsa-mir-571, hsa-mir-572, hsa-mir-574, hsa-mir-575, hsa-mir-577, hsa-mir-583, hsa-mir-584, hsa-mir-590, hsa-mir-591, hsa-mir-592, hsa-mir-593, hsa-mir-595, hsa-mir-596, hsa-mir-598, hsa-mir-599, hsa-mir-601,
hsa-mir-602, hsa-mir-603, hsa-mir-605, hsa-mir-608, hsa-mir-610, hsa-mir-612, hsa-mir-614, hsa-mir-615, hsa-mir-616, hsa-mir-617, hsa-mir-621, hsa-mir-622, hsa-mir-624, hsa-mir-625, hsa-mir-628, hsa-mir-629, hsa-mir-630, hsa-mir-632, hsa-mir-633, hsa-mir-636, hsa-mir-637, hsa-mir-638, hsa-mir-640, hsa-mir-642a, hsa-mir-642b,
hsa-mir-646, hsa-mir-647, hsa-mir-648, hsa-mir-650, hsa-mir-652, hsa-mir-655, hsa-mir-657, hsa-mir-658, hsa-mir-659, hsa-mir-660, hsa-mir-661, hsa-mir-663a, hsa-mir-663b, hsa-mir-668, hsa-mir-671, hsa-mir-675, hsa-mir-7-1, hsa-mir-7-2, hsa-mir-7-3, hsa-mir-708, hsa-mir-711, hsa-mir-718, hsa-mir-744, hsa-mir-758, hsa-mir-760,
hsa-mir-765, hsa-mir-766, hsa-mir-767, hsa-mir-873, hsa-mir-874, hsa-mir-885, hsa-mir-9-1, hsa-mir-9-2, hsa-mir-9-3, hsa-mir-922, hsa-mir-92a-1, hsa-mir-92a-2, hsa-mir-92b, hsa-mir-93, hsa-mir-933, hsa-mir-938, hsa-mir-941-1, hsa-mir-941-3, hsa-mir-941-4, hsa-mir-942, hsa-mir-944, hsa-mir-95, hsa-mir-96, hsa-mir-98, hsa-mir-99a,
hsa-mir-99b

microRNA set: Atrophic gastritis
